Bronchiolitis obliterans
Homo sapiens, Enrichr library Rare Diseases GeneRIF Gene Lists

Set type: genes associated with a disease
Resource: https://www.ncbi.nlm.nih.gov/gene/about-generif

Genes (84):
AGER, AREG, BMP7, CAMP, CCL19, CCL20, CCL22, CD14, CD28, CD59, CHI3L1, COL5A1, COL5A2, CRP, CTLA4, CTNNB1, CXCL10, CXCL8, CXCR2, CXCR3, DEFB4A, EDN1, EGFR, EPCAM, EVPL,
FOXP3, HGF, HIF1A, HLA-A, HLA-E, HLA-G, HSPB2, IDO1, IFNG, IL10, IL13, IL17A, IL23A, IL2RA, IL5, IL6, ING4, KCNQ1, KIR2DS5, MBL2, MICA, MIF, MIR369, MIR548C, MIR628,
MMP7, MMP8, MMP9, MUC1, NFATC2, NOD2, PRDX2, PTGS2, SCGB1A1, SFTPA1, SFTPD, STAT3, TAB1, TGFB1, TGFB3, TIMP1, TLR1, TLR10, TLR2, TLR3, TLR4, TLR5, TLR6, TLR7, TLR8,
TLR9, TNC, TNF, TNFRSF8, TNFSF13B, TP63, TUBA1B, VASH1, ZBTB7A
